Relations of Homo sapiens SAYSD1 in curated interaction databases, through Pathway Commons

SAYSD1 interacts with ABCC4 (BioGRID) [PMID 33961781]; AP5Z1 (BioGRID) [PMID 33961781]; APOA1 (IntAct) [PMID 33845483]; BCS1L (BioGRID) [PMID 33961781]; CCDC85B (BioGRID) [PMID 33961781]; CCDC85C (BioGRID) [PMID 33961781]; DNAJC11 (BioGRID) [PMID 33961781]; ELAVL1 (BioGRID) [PMID 19322201]; GPR17 (BioGRID) [PMID 33961781]; GPR182 (BioGRID) [PMID 33961781]; HSDL1 (BioGRID) [PMID 33961781]; HSPA8 (BioGRID) [PMID 36848233]; NAPA (BioGRID) [PMID 33961781]; NDUFA7 (BioGRID) [PMID 33961781]; NDUFB3 (BioGRID) [PMID 33961781]; NDUFV3 (BioGRID) [PMID 33961781]; ODR4 (BioGRID) [PMID 33961781]; PRKD2 (BioGRID) [PMID 30652415]; REEP5 (BioGRID) [PMID 33961781]; REEP6 (BioGRID) [PMID 33961781]; RETREG3 (BioGRID) [PMID 33961781]; RPL26 (BioGRID) [PMID 36848233]; RPL5 (BioGRID) [PMID 36848233]; RPS2 (BioGRID) [PMID 36848233]; SEC61B (BioGRID) [PMID 36848233].
SAYSD1 interacts with SIGMAR1 (BioGRID) [PMID 33961781]; SMC5 (IntAct) [PMID 36373674]; SOAT1 (BioGRID) [PMID 33961781]; TMED1 (BioGRID) [PMID 33961781]; TOMM40 (BioGRID) [PMID 33961781]; UBE2DNL (IntAct) [PMID 19549727]; UFL1 (BioGRID) [PMID 36848233]; UFM1 (BioGRID) [PMID 36848233]; UFSP2 (BioGRID) [PMID 33961781].